Organism: Homo sapiens
Source: Harmonizome dataset GeneSigDB Published Gene Signatures
Set type: PubMedID
Association: gene-PubMedID associations by PubMedID of publication reporting gene signature
Measurement: association by data aggregation

Genes (34):
BAD, CASP7, CDH1, COL1A2, COL4A1, COL4A2, CTSB, FN1, FOS, HDGF, IGF1R, IGFBP4, KRT17, KRT19, KRT20, KRT7, LAMA4, LAMC2, LCK, MMP2, MUC6, MYC, NF1, PCNA, PLS3,
PRPF8, S100A14, SPP1, TIMP1, TIMP3, TUBB, TYMS, VIM, XBP1

Set: 14973074-Table2
Study: PMID:14973074
Link: http://genesigdb.org/genesigdb/signaturedetail.jsp?signatureId=14973074-Table2
